EIF2AK3
Homo sapiens, Harmonizome dataset Pathway Commons Protein-Protein Interactions

eukaryotic translation initiation factor 2-alpha kinase 3. The protein encoded by this gene phosphorylates the alpha subunit of eukaryotic translation-initiation factor 2 (EIF2), leading to its inactivation, and thus to a rapid reduction of translational initiation and repression of global protein synthesis. It is a type I membrane protein located in the endoplasmic reticulum (ER), where it is induced by ER stress caused by malfolded proteins. Mutations in this gene are associated with Wolcott-Rallison syndrome. [provided by RefSeq, Jan 2010] (NCBI Entrez Gene Database, 9451)

Link: http://www.ncbi.nlm.nih.gov/gene/9451
Set type: interacting protein
Association: protein-protein associations from low-throughput or high-throughput protein-protein interaction data
Measurement: association by data aggregation

Genes (71):
- ARHGAP35 (Rho GTPase activating protein 35)
- ARID1A (AT-rich interaction domain 1A)
- ARNT2 (aryl hydrocarbon receptor nuclear translocator 2)
- ATF7 (activating transcription factor 7)
- BCL11A (BCL11 transcription factor A)
- BCL6 (BCL6 transcription repressor)
- CACNA1A (calcium voltage-gated channel subunit alpha1 A)
- COPS5 (COP9 signalosome subunit 5)
- CSMD1 (CUB and Sushi multiple domains 1)
- DDX6 (DEAD-box helicase 6)
- DNAH9 (dynein axonemal heavy chain 9)
- DNAJC3 (DnaJ heat shock protein family (Hsp40) member C3)
- DROSHA (drosha ribonuclease III)
- E2F3 (E2F transcription factor 3)
- EBF1 (EBF transcription factor 1)
- EHMT1 (euchromatic histone lysine methyltransferase 1)
- EIF2S1 (eukaryotic translation initiation factor 2 subunit alpha)
- EIF4ENIF1 (eukaryotic translation initiation factor 4E nuclear import factor 1)
- ELF1 (E74 like ETS transcription factor 1)
- EPHB6 (EPH receptor B6)
- ERCC5 (ERCC excision repair 5, endonuclease)
- HDAC4 (histone deacetylase 4)
- HDAC5 (histone deacetylase 5)
- HDAC9 (histone deacetylase 9)
- HELZ2 (helicase with zinc finger 2)
- HNF1A (HNF1 homeobox A)
- HSF4 (heat shock transcription factor 4)
- HSP90AA1 (heat shock protein 90 alpha family class A member 1)
- HSP90B1 (heat shock protein 90 beta family member 1)
- HSPA5 (heat shock protein family A (Hsp70) member 5)
- IDI2 (isopentenyl-diphosphate delta isomerase 2)
- IKBKB (inhibitor of nuclear factor kappa B kinase subunit beta)
- KDM2A (lysine demethylase 2A)
- KIF13B (kinesin family member 13B)
- KMT2B (lysine methyltransferase 2B)
- LPAR2 (lysophosphatidic acid receptor 2)
- LPAR4 (lysophosphatidic acid receptor 4)
- LSM1 (LSM1 homolog, mRNA degradation associated)
- MAPK8IP3 (mitogen-activated protein kinase 8 interacting protein 3)
- MED23 (mediator complex subunit 23)
- MTMR6 (myotubularin related protein 6)
- NCOR2 (nuclear receptor corepressor 2)
- NFE2L2 (NFE2 like bZIP transcription factor 2)
- NKRF (NFKB repressing factor)
- OLA1 (Obg like ATPase 1)
- OSBPL1A (oxysterol binding protein like 1A)
- PANX3 (pannexin 3)
- PARP12 (poly(ADP-ribose) polymerase family member 12)
- PCDH9 (protocadherin 9)
- PLPP3 (phospholipid phosphatase 3)
- POU2F3 (POU class 2 homeobox 3)
- PPARGC1A (PPARG coactivator 1 alpha)
- RHBDL3 (rhomboid like 3)
- SAE1 (SUMO1 activating enzyme subunit 1)
- SENP7 (SUMO specific peptidase 7)
- SIN3A (SIN3 transcription regulator family member A)
- SMO (smoothened, frizzled class receptor)
- SPEN (spen family transcriptional repressor)
- SPTLC2 (serine palmitoyltransferase long chain base subunit 2)
- SUZ12 (SUZ12 polycomb repressive complex 2 subunit)
- TBL1XR1 (TBL1X/Y related 1)
- TNFRSF8 (TNF receptor superfamily member 8)
- TRAF3IP3 (TRAF3 interacting protein 3)
- TRIB3 (tribbles pseudokinase 3)
- UTP6 (UTP6 small subunit processome component)
- WDR35 (WD repeat domain 35)
- WNK4 (WNK lysine deficient protein kinase 4)
- WNT16 (Wnt family member 16)
- YY1 (YY1 transcription factor)
- ZMYND8 (zinc finger MYND-type containing 8)
- ZNF443 (zinc finger protein 443)
